aortic sinus aneurysm
Mus musculus, Mouse Genome Informatics, Mammalian Phenotype annotations of single-gene genotypes

a protruding sac formed by the dilation of the wall of the aortic sinus resulting from a weakening of the vessel wall

Identifier: MP:0010483
Synonyms: aortic sinus of Valsalva aneurysm; Petit sinus aneurysm; sinus of Valsalva aneurysm; Valsalva sinus aneurysm
Parent terms: is a abnormal aortic sinus morphology; is a ascending aorta aneurysm

Genes whose perturbation gives this phenotype (1):
- Fbn1 (fibrillin 1): Fbn1<tm1Rmz>/Fbn1<tm1Rmz> PMID:9326947
